Micrognathism
Homo sapiens, Harmonizome dataset CTD Gene-Disease Associations

Link: http://ctdbase.org/detail.go?type=disease&acc=MESH:D008844
Set type: disease
Association: gene-disease associations by manual literature curation
Measurement: association by literature curation

Genes (410):
LPIN1, HLA-G, TKT, GNG4, HLA-E, UNG, NR1I2, HSD3B1, FZD4, ABCC2, SHMT1, PDLIM7, CYP3A4, NR2F1, FBLN1, PLTP, RELA, IGFBP3, CYP3A7, RORA, CAT, PEX7, SMC5, BAX, PTGDS,
BCL2L1, ISLR, IL10, ACAA2, CYP4F3, SRPX2, TNFSF10, POR, CCNE1, GMPPA, TNF, BCL2, NR1I3, GCLM, FADS2, GAB2, NQO1, CKB, TGFB1, DNAJB9, CEP57, RPRM, INSR, TAGLN, SMARCA5,
CUL4A, GSK3B, BMP4, FOXN3, IL6, DHFR, CCND1, IGFBP5, SOD2, EIF4EBP2, PIK3R1, HBEGF, CDKN1B, UGT2B28, BCAT2, TAF9B, RHOBTB3, NR3C1, CAMK2G, EFHD2, GLUL, S100A8, SCN1A, GPX2, MYO6,
GSTM1, CFLAR, LAMA2, ADAMTS5, CDKN1A, PLA2G12A, SERPINE1, CYP3A5, PTPRG, EGR1, KCNK1, PCOLCE, EFNB1, CCL2, ME1, PPAT, TCF7L2, PCK1, F3, ST13, EIF3A, ASL, E2F1, DSC2, IGF1,
HLA-B, ARHGDIB, ENPEP, GLDC, FSTL1, PGRMC1, EIF4G1, CXCL12, CP, AXIN2, EIF4A1, ENPP1, LAMA3, IHH, CHKA, IFITM1, PPIF, ZBTB16, MAPK8, PLEKHJ1, CASP3, LUM, PAWR, NFKB1, SDF2L1,
FOXA2, FAM89B, RARG, SLC39A8, MYC, HTRA1, NOL3, SULT1A1, PLAT, NUCLEOLIN, SFSWAP, G6PD, NR2F2, COLGALT2, ABCC3, APOE, COL6A1, ARHGDIA, LYN, MMP10, ATF5, CSF1R, ICAM1, HRAS, ABCB1,
CEBPB, WNT5A, MAFB, DNAJC3, ODC1, LPAR2, ZEB1, SLC27A2, PPP3CA, BRAF, PER1, PROS1, PTGS2, HSPB1, EIF5, F10, CXCL10, NCOR1, IL1B, CYP17A1, UGCG, PPARG, SLC19A1, GSTA2, SPHK1,
RNF5, CDX4, ATP23, ELP4, SLC22A7, HOXA7, PLPP3, DKK1, ATF3, FN1, HLA-F, GATA3, ARHGAP28, HOXB4, CLDN1, NCOA2, GRN, AHR, ECH1, DNAJC6, CX3CL1, MAP2K6, CRYBG2, JAK1, DCN,
VEGFA, JUN, FST, DNAJA1, PIM1, KLHL27, TASOR, AP3S2, SLC11A2, NELFA, PARP1, HDGFL3, SWAP70, CHCHD2, CYP19A1, CTNNB1, RIOK2, SART3, HES1, FOXO1, RRAGA, CNPY2, DHPS, NIFK, ATF2,
OCLN, CREB3, BIRC5, SIN3A, NOP16, MAP4K5, PRPF18, AIMP2, MSMO1, SLC10A1, NAMPT, DHCR7, HPGD, THRA, IFNG, PPP2R3A, H3-3A, GADD45A, RBM47, REEP1, PGM5, PCSK4, PHLDA1, INHBA, RHOB,
DNAJA3, FGFR1, SLC25A16, AIP, F2R, ALAS1, CYP1A2, STYX, FKBP5, GNAS, CTH, CTSL, DNAJC15, FAM149A, TULP3, EYA2, CHDH, SULT2A1, GREM2, COL1A1, SMYD2, OSBPL8, VCAM1, FOS, PTBP2,
TJP1, RO60, RASGRP2, RB1, MAPRE3, BCAP29, UBE2S, MLLT10, LRP6, S100A9, ZCCHC24, PRPF40A, PDGFA, RARB, CREBBP, MTF2, ULK2, ZKSCAN1, PDE8A, VPS13B, TRIM14, CXCL8, PDGFRB, HSD11B1, NTN4,
PANK3, CALR, OAZ2, KIFAP3, GCLC, FGF1, POU3F1, PEX3, SKI, ECHDC1, SLC30A10, CELSR1, MOXD1, ARHGAP24, FAS, TIMM13, CLPX, THBS1, EPHX2, IL1A, ISOC1, ACIN1, RUFY3, WLS, BCO1,
TMC5, ARNT, IL2, FZD6, CYP4A11, TCF21, TGFA, MFAP2, DNAJC5, CMTM6, BMP2K, FABP6, KLHL7, TOMM70, KAT6B, MYL6, SEPTIN4, DNASE1, HPRT1, UQCR11, DAAM1, IDS, TBL1X, NAA15, RRM2,
RNASET2, FA2H, TOB2, DLST, SLC16A2, FH, TSPAN4, DDIT3, AIMP1, EOMES, USP3, PPP2R1B, TLE1, SASH1, FAIM, N4BP2L2, DNAJB5, GPX3, EDNRB, TGFB2, WIF1, BNIP2, SH3GLB1, SCAMP1, MAOA,
HSP90B1, TP53, SEC63, PGAP2, SEPHS1, FLRT2, RCN2, HMOX1, SDHC, FGF12, ROR1, ARHGAP26, TENT5C, LHX2, AREG, HAT1, EGFR, MYBBP1A, NIPBL, MMP2, PAPOLA, SEC62, MMP13, EFEMP2, NDUFS8,
CBX7, POLR1B, GNAT1, SYNGR1, ACHE, ERBB2, MPZL1, ELF1, SF3B1, TIMM17A
